# PMC1781924 F1

Organism: Homo sapiens
Source: Enrichr library PFOCR Pathways 2023
Set type: genes read from a pathway figure of a published paper
Resource: https://pfocr.wikipathways.org/

Genes (9):
BCL2, CILK1, FYN, LAT, PI3, RHOA, SMAD1, STAT3, THY1

Study: PMC1781924
